Organism: Mus musculus
Source: miEAA, miRTarBase mature

microRNAs (7):
- mmu-miR-1197-3p
- mmu-miR-466f-3p
- mmu-miR-466m-3p
- mmu-miR-329-3p
- mmu-miR-362-3p
- mmu-miR-466i-3p
- mmu-miR-466o-3p

microRNA set: Jag2
